GO term: tetrahydrofolate biosynthetic process
Species: Canis lupus familiaris
Database: Gene Ontology annotations
Description: The chemical reactions and pathways resulting in the formation of tetrahydrofolate, 5,6,7,8-tetrahydrofolic acid, a folate derivative bearing additional hydrogens on the pterin group.
Identifier: GO:0046654
Synonyms: tetrahydrofolate anabolism; tetrahydrofolate biosynthesis; tetrahydrofolate formation; tetrahydrofolate synthesis
Parent terms: is a folic acid-containing compound biosynthetic process; is a tetrahydrofolate metabolic process
Child terms with annotated genes: 10-formyltetrahydrofolate biosynthetic process (2); tetrahydrofolate interconversion (12)
Aspect: biological process
Evidence codes: IBA biological aspect of ancestor; IEA electronic annotation

Genes annotated directly (3):
- GCH1 (GTP cyclohydrolase 1): involved in, IEA
- SLC46A1 (solute carrier family 46 member 1): involved in, IEA
- LOC609612 (folate receptor alpha): involved in, IEA

Genes annotated directly: involved in, IEA; IBA (4):
DHFR, A0A5F4C1E3, A0A8I3RQM2, A0A8I3NWY7

Further genes annotated to more specific terms (12):
- A0A8I3MZN5
- A0A8I3S643
- A0A8I3SBH2
- ALDH1L1 (aldehyde dehydrogenase 1 family member L1)
- MTHFD1 (methylenetetrahydrofolate dehydrogenase, cyclohydrolase and formyltetrahydrofolate synthetase 1)
- MTHFD1L (methylenetetrahydrofolate dehydrogenase (NADP+ dependent) 1 like)
- MTHFD2 (methylenetetrahydrofolate dehydrogenase (NADP+ dependent) 2, methenyltetrahydrofolate cyclohydrolase)
- MTHFD2L (methylenetetrahydrofolate dehydrogenase (NADP+ dependent) 2 like)
- MTHFR (methylenetetrahydrofolate reductase)
- MTHFS (methenyltetrahydrofolate synthetase)
- SHMT1 (serine hydroxymethyltransferase 1)
- SHMT2 (serine hydroxymethyltransferase 2)
